Organism: Mus musculus
Source: Gene Ontology annotations
Aspect: molecular function
Evidence codes: IBA biological aspect of ancestor; IC inferred by curator; IEA electronic annotation; ISO sequence orthology

Genes annotated directly (7):
- Dnase1l3 (deoxyribonuclease 1-like 3): enables, IEA
- Dnase1l1 (deoxyribonuclease 1-like 1): enables, IEA
- Nme1 (NME/NM23 nucleoside diphosphate kinase 1): enables, IEA; ISO
- Endog (endonuclease G): enables, ISO; IEA
- Dnase1 (deoxyribonuclease I): enables, IEA; ISO
- Dnase1l2 (deoxyribonuclease 1-like 2): enables, IC PMID:21307874; IEA
- Dffb (DNA fragmentation factor, beta subunit): enables, IBA; ISO; IEA

Further genes annotated to more specific terms (75):
- Tatdn3 (TatD DNase domain containing 3)
- Eme1 (essential meiotic structure-specific endonuclease 1)
- Uchl3 (ubiquitin carboxyl-terminal esterase L3 (ubiquitin thiolesterase))
- Ptbp1 (polypyrimidine tract binding protein 1)
- Xrcc6 (X-ray repair cross complementing 6)
- Xrcc3 (X-ray repair complementing 3)
- Nme5 (NME/NM23 family member 5)
- Nme7 (NME/NM23 family member 7)
- Endov (endonuclease V)
- Pms2 (PMS1 homolog2, mismatch repair system component)
- Dnase2a (deoxyribonuclease II alpha)
- Fen1 (flap structure specific endonuclease 1)
- Exd2 (exonuclease 3'-5' domain containing 2)
- Exo1 (exonuclease 1)
- Dclre1a (DNA cross-link repair 1A)
- Pole (polymerase (DNA directed), epsilon)
- Dclre1b (DNA cross-link repair 1B)
- Ankle1 (ankyrin repeat and LEM domain containing 1)
- Aen
- Neil1 (nei endonuclease VIII-like 1 (E. coli))
- Nme8 (NME/NM23 family member 8)
- Dclre1c (DNA cross-link repair 1C)
- Snd1
- Rad9a (RAD9 checkpoint clamp component A)
- Neil3 (nei like 3 (E. coli))
- Xrcc1 (X-ray repair complementing 1)
- Pold1 (polymerase (DNA directed), delta 1, catalytic subunit)
- Bivm (basic, immunoglobulin-like variable motif containing)
- Pld3 (phospholipase D family member 3)
- Xrcc5 (X-ray repair complementing 5)
- Fan1
- Mre11a
- Ercc5 (excision repair cross-complementing rodent repair deficiency, complementation group 5)
- Exog (exo/endonuclease G)
- Mus81 (MUS81 structure-specific endonuclease subunit)
- Apex1 (apurinic/apyrimidinic endonuclease 1)
- Gen1 (GEN1, Holliday junction 5' flap endonuclease)
- Dnase2b (deoxyribonuclease II beta)
- Rad50 (RAD50 double strand break repair protein)
- Xrcc4 (X-ray repair complementing 4)
- Rexo2 (RNA exonuclease 2)
- Rbbp8 (retinoblastoma binding protein 8, endonuclease)
- Spo11 (SPO11 initiator of meiotic double stranded breaks)
- Rad51c (RAD51 paralog C)
- Apex2 (apurinic/apyrimidinic endonuclease 2)
- Ercc1 (excision repair cross-complementing rodent repair deficiency, complementation group 1)
- Polg (polymerase (DNA directed), gamma)
- Hmga2 (high mobility group AT-hook 2)
- Exo5 (exonuclease 5)
- Dicer1 (dicer 1, ribonuclease type III)
- Ercc4 (excision repair cross-complementing rodent repair deficiency, complementation group 4)
- Aplf (aprataxin and PNKP like factor)
- Tatdn1 (TatD DNase domain containing 1)
- Trex1 (three prime repair exonuclease 1)
- Rps3 (ribosomal protein S3)
- Alkbh1 (alkB homolog 1, histone H2A dioxygenase)
- Trex2 (three prime repair exonuclease 2)
- Nthl1 (nth (endonuclease III)-like 1 (E.coli))
- Dna2
- Mgme1 (mitochondrial genome maintenance exonuclease 1)
- Ogg1 (8-oxoguanine DNA-glycosylase 1)
- Mlh1 (mutL homolog 1)
- Neil2 (nei like 2 (E. coli))
- Eme2 (essential meiotic structure-specific endonuclease subunit 2)
- Rag1 (recombination activating 1)
- Setmar (SET domain without mariner transposase fusion)
- Aste1 (asteroid homolog 1)
- Pld4 (phospholipase D family member 4)
- N4bp2 (NEDD4 binding protein 2)
- Meiob (meiosis specific with OB domains)
- Slx1b (structure-specific endonuclease subunit SLX1B)
- Polb (polymerase (DNA directed), beta)
- Zranb3 (zinc finger, RAN-binding domain containing 3)
- Isg20 (interferon-stimulated protein)
- Hmga1 (high mobility group AT-hook 1)

GO term: DNA nuclease activity
Catalysis of the cleavage of ester linkages within deoxyribonucleic acid.
Identifier: GO:0004536
Synonyms: deoxyribonuclease activity
Parent terms: is a nuclease activity; is a catalytic activity, acting on DNA
Child terms with annotated genes: DNA endonuclease activity (63); DNA exonuclease activity (28)
